Olopatadine H1-Antihistamine Action
Homo sapiens, SMPDB, Enrichment Map gene sets

Identifier: SMP0060740

Genes (8):
- GNG2 (G protein subunit gamma 2)
- NFKB1 (nuclear factor kappa B subunit 1)
- PRKCB (protein kinase C beta)
- ITPR1 (inositol 1,4,5-trisphosphate receptor type 1)
- GNB1 (G protein subunit beta 1)
- HRH1 (histamine receptor H1)
- PLCB1 (phospholipase C beta 1)
- GNAQ (G protein subunit alpha q)
